Organism: Drosophila melanogaster
Source: FlyEnrichr library GO Biological Process 2018
Set type: genes annotated to a Gene Ontology biological process

Genes (27):
CheA29a, CheB38a, CheB38b, CheB38c, CheB42a, CheB42b, CheB42c, CheB53a, CheB53b, CheB74a, CheB93a, CheB93b, CheB98a, Gr68a, lush, Obp19a, Obp56a, Obp56d, Obp56h, Obp99a, Obp99b, Or67d, Orco, ppk23, ppk25,
Snmp1, Tk

Gene set: response to pheromone (GO:0019236)
